Organism: Homo sapiens
Source: Enrichr library Rummagene signatures
Set type: gene sets mined from supplementary tables of open-access papers
Resource: https://rummagene.com/

Labelled up (944):
LRCH1 ZNFX1 NOD2 CNTN2 H2AC8 TLR4 PSG9 POU3F2 CD40 MEP1B IL33 CLIC6 RBM43 IL15RA WDFY2 UBA7 CCL4 MYADML2 TGM1 C1QTNF1 GCNT1 IL18R1 ADPRS MTHFD2L CEACAM1
CEP57L1 RIPK2 IRF9 GBP3 DENND5A C3AR1 TM4SF1 SLFN12 SLC8A2 WTAP SOCS1 FRMPD3 BTC PRDM8 BRCA2 PELI1 PARP14 IFITM1 KCTD14 MID1 CYP27B1 IRAK2 CACNA1I TBX3 ISG20
PSMB9 CASP4 CASP5 CCL2 IFNB1 SUSD6 EBI3 C4B MRGPRX4 NGF LYPD1 IDO1 SCLT1 GUCD1 MNDA KYNU GMPR RGS16 CNDP2 CCND3 KIF5C BEST3 TRAF1 RUBCN USP17L12
ANKFY1 SPARCL1 IFIT1 ADORA2A STEAP1B ALAS1 ARHGAP27 MFSD12 OGFR PDZRN3 SPDYE4 C4A USP17L6P RASSF5 CLEC2D SLC2A6 CYP7A1 NEDD1 H2AC19 TENT4B NMI OR52E8 GNB4 APOBEC3F DTX3L
MYD88 NCEH1 GSDMD BLTP3A LST1 CMPK2 ETV6 RFX5 PHF11 PLA1A RBCK1 ZNF208 TMX1 USP17L30 ERICH3 DDX60 NOCT USP17L26 ADGRE1 USP17L27 PSTPIP2 AIM2 CEP350 USP17L1 IFIT1B
EDN1 ZNF710 ZNF107 HERC6 SGK1 PIWIL4 TLR7 CCL8 IGF1 STOML1 DTX4 XAF1 ZEB2 WHAMM USP17L4 DHX58 EDNRA CXCL11 PSMA2 ASPHD2 CSF1 RNF122 WIPF3 RAD9A HECW2
BID FMNL3 SP100 MCTP2 GPBP1 AMBRA1 CREM SMAP2 RHOH APOL1 TLNRD1 NFKB2 OGFRL1 CRYBA4 ACOD1 H2AC4 RIPK1 USP42 NPAS2 ZNF641 RNF217 DBNL PML PSG4 USP18
GJA4 UBD AKAP7 PSMA4 SLFN13 CDKL5 PI4K2B KCNS3 CCL1 CALHM5 PSG6 TENT4A PDGFRL AQP9 IGFLR1 GTPBP2 TSPAN33 ELF3 VPS54 UBXN2A PARP10 BLOC1S3 PATL2 TBC1D9 TNFRSF1B
TREX1 ATF5 NEURL1B CCNL1 RSPO3 TTC39A FMR1 SPSB1 GRIP2 MRGPRX2 CBX4 CFH OSBPL6 USP17L22 SLC25A28 SHB DLL1 CSRNP1 NUP62 BAZ2A FAM124A LGALS9 BIRC8 ICAM1 MZB1
MAP3K8 HCK ZFYVE26 GCNT4 HCAR3 PARP12 MCOLN2 KRTCAP3 USP28 GFPT2 G0S2 TNFAIP3 GRHL1 ADCY4 TWIST2 ATP13A3 MRGPRX3 CBR3 RNF24 TAP2 MSX1 IFIH1 TCAF2C DUSP5 FCRL1
DCP1A USP17L11 GRAMD1C SOD2 BMAL2 SLC18B1 STARD5 CARD6 ISG15 TNFRSF8 CXCL5 POPDC2 ACSL4 IRAK3 CTRL TRAF2 OPTN TRIM26 USP17L25 ZC3H12A OR52E6 SLC41A2 APOO CCL5 GBP5
CXCL9 RCSD1 IRF7 ZBTB42 EID3 SIRPB1 TNFAIP2 JAK3 WNT4 LACTB LPAR6 APOL4 GTPBP1 ELOVL6 OSMR AUTS2 MUSTN1 TJP2 FAM167B THAP3 TMEM106A MMP25 PSG3 STEAP2 GCA
SLFN12L ACKR4 IFI44 SLC39A14 HOXD3 S1PR3 FBXO6 HIF1A PRPF3 PAX3 IFI27L2 IKBKE NFKB1 STIMATE IL3RA ANGPTL1 RABGAP1L RSBN1L ANGPTL4 MAP2 TAP1 MCC APOBEC3B ZC3HAV1 MYB
LGMN CCL18 CCL3L1 RBM47 LRCH2 IFIT2 LGALS2 UBE2Z MOB3B POU3F4 RNF19A UBE2L6 RAB12 CXCL3 TIA1 PSG8 MPDU1 BST2 FCRL2 KIAA0040 RAB43 CD47 RNF149 FGFR1 ZFPM2
MASTL PSG1 JPH2 MELK CYP7B1 HLA-DOB DRAM1 IFI27 PPP2R2A HELZ2 KCNJ18 SMOX STARD8 TEP1 IFNL2 SLC25A30 ARID5A PSMB10 KLF9 NOD1 RARRES1 FBXL7 LCP2 STAT1 RCAN1
CCL13 DNPEP CEACAM5 TRAFD1 CCNJ FLT3LG STAT2 CEMIP2 SLFN5 DRD4 HSH2D RFLNA IL1RN LIF THBS3 GTF2B TGIF2 FGF2 SIRPG PCDH17 LAP3 ZNF267 LRRTM2 NUAK2 TRIM34
PRDM1 FAM111A ZC3H12C TMEM217 TDRD7 ASCL2 HSCB CFAP161 B4GALT5 BATF2 MAP3K5 PPA1 MX2 MICA STAP2 MOV10 NFKBIZ FAM241A PROX1 DDO SLC16A4 TCIM RBMX FCGR2C CSRNP2
GPBAR1 SAMD9L KCNA1 PTGIR VCAM1 APOBEC3H ING1 UNC93B1 PPM1J CCBE1 CCDC71L VAMP5 TRIM56 ERAP1 PTX3 MCL1 TRIM21 TNIP1 ZNF91 ANO2 NLRC5 TRIM38 MOB3C TNFAIP8 FYB1
MVB12B USP17L3 USP17L13 PSME2 PRKD2 GPR180 TEX29 TNIP3 DENND3 APOL6 SCARF1 PSMB8 DNER BAHCC1 CXCL6 CD7 HCAR2 RNF144B SLFN11 CCL11 GARIN1B ZNF729 CX3CL1 LMO4 ZMYND15
JAK2 CSTF3 RFPL4AL1 IFI27L1 IFIT3 PAPLN STING1 ZNF99 PARP8 OAS2 CDC14B BHLHE22 ADAM17 LGALS9B CD82 TMEM60 SSTR5 ENTREP3 PARP4 BDKRB1 RSAD2 CGNL1 GPD2 USP17L8 APOLD1
SRGAP2 VXN ARL5B NNMT ADAR RIGI SKIDA1 SERPINB2 RPS6KA5 BAZ1A GCH1 CFB MAML2 TBX19 N4BP1 ELOVL2 DUSP8 ARMCX1 KIRREL1 CCL20 PTGS2 INTS6L TRIM25 PDE6H AIPL1
USP17L10 PSMA3 GBP7 CLDN23 NFKBIE STEAP1 LAMA1 GJD3 PIK3R3 MICB SLC25A37 CEACAM6 SPATA13 WASHC4 ATP10A HK2 SLC71A1 ENKUR ATF3 TNFAIP6 BATF3 GBP4 RNF114 CSF3 FAS
DOCK4 NECTIN2 HIP1R CHST11 CFLAR ANTXR2 TMEM171 RIPOR3 ELMO2 SAT1 ASAH2 LYRM4 ATXN7 KCNE5 IL4I1 ATXN1 SLC12A7 PNRC1 CD34 CACNA1A SCPEP1 MAFF RIMS2 RAB8B DCLK3
CXCL2 SECTM1 ADAP1 USP17L15 GPR84 ZBP1 ESR1 STX11 DNAJB13 MT2A PYHIN1 ATP1B2 IFNL1 TFPI2 PLEKHA4 TESK2 CDKN2D GKAP1 HS3ST3B1 ADGRD1 INTS12 RFPL2 CCL4L2 UXS1 SH2D1B
HELB VSIG10L KCNJ12 PDE4B SLC39A8 SLC15A3 SLC11A2 MARCHF3 PATL1 FCGR2B C3 BAK1 OTUD4 MORC3 SP140L AGTRAP KIAA1217 IL7R TICAM1 BIRC3 AFF1 ATP2B1 AGBL2 USP17L20 MSC
NINJ1 TIFA SELENOI IL22RA1 USP17L18 HAVCR2 RAPGEF3 PIM3 IFITM2 ENPEP B3GALT2 TAPBP SECISBP2L IFNL3 TRADD EXOC3L4 CIITA BHLHE41 RET PARP9 RNF148 GBP1 MLKL C4B_2 CCL3L3
GNA15 RNF19B SYNE1 BCL2L13 SLC43A3 ARL9 RELA CCDC117 TIMD4 CARD14 CXCL10 GUCY1A1 CASP7 ABCG5 CCRL2 IL18BP FUT4 KCNJ15 IKZF2 USP17L19 SHOX2 BLZF1 THEMIS2 BRIP1 PANX1
CCL3 USP17L7 GAREM1 B3GNT2 SIGLEC11 SYTL3 SLAMF8 CHRNA1 MMP1 TRIM31 SLC26A4 CTNNBL1 PMAIP1 TLR3 LGALS8 LRRC66 RFPL4A DYNLT1 RAB20 RHBDL3 ANXA2R MARCKSL1 TRAF3IP2 RORB FKBP1B
LMO2 CFAP206 SSTR2 MIIP RAP2C DUSP26 RICTOR RASGRP3 ZFHX3 HDX STAT5A PCLO CFHR3 USP17L2 TLE4 RELB TFEC SERPING1 RFPL3 SLC51A DHTKD1 APOL2 EHD4 SH3BP2 RGS20
CLEC1A SPTBN5 GLCCI1 NRIP3 USP49 WARS1 GPR37L1 CYLD IFNAR2 CHST15 PPP3CC HIVEP2 TTC38 EREG RPS6KC1 TAB2 RND1 BCL2A1 L2HGDH PTN CD38 NGEF CHRNB1 GBP2 AKT1S1
RHBDF2 DNAJA1 FGF20 ELOVL7 CGAS CASP1 CHST2 TRIM14 SLCO3A1 MCUB ITIH4 USP17L5 PSMA6 SLC7A7 PDCD1LG2 XIRP1 LYSMD2 TCAF2 IFI44L LHFPL1 NFKBIA KDM6A EBF3 TRIM36 XIAP
NKX3-1 USP41P RBM20 NPC1L1 RTL3 ACSL5 CFHR4 LBR NR4A3 JAM2 SIGLEC16 FAM107A BTG3 IL1A PSG7 SFT2D2 STX17 MFSD2A ELF4 RND3 CEACAM7 AMPD3 HSD11B1 DENND2D ALKAL2
HS3ST3A1 SIGLEC10 MYO10 YEATS2 SLA DDX52 SIRPA EGF ZAR1L RBMS2 POLA2 CBLN3 OAS1 TNFSF13B SHFL CDC25B CCL4L1 PPM1K IRF2 EPSTI1 CA13 USP17L17 CNP IL7 CXCL16
FGD6 ELOVL3 ELF1 EXOC3L1 MT1X HDC NAMPT RXFP1 NDUFA9 SAMHD1 APOL3 NT5C3A ICAM4 CYTH1 KDR NCOA7 OASL GSAP USP17L24 IFI35 PHACTR4 CDC14C USP17L29 CXCL1 SP140
RHEBL1 PDPN IL17C OAS3 HEATR9 LGALS9C RFPL1 IL6 TRAPPC3L NBN TMEM62 HIVEP3 USP17L21 PNKD USP17L28 CD3E RTP4 TBC1D1 RNF213 TMEM229B LRRN3 IFNGR2 CH25H SAMD4A RFX2
MAK VEGFC PCGF5 PHACTR1 SLC1A3 CD274 MEIS1 FRMD4A QKI TNFSF10 BIRC2 TMEM140 SLCO5A1 TRIM69 IRF1 NUDCD1 TAFA2 FRMD3 NRP2 PPP4R4 KLF5 TIPIN AZIN2 NTN1 PLSCR1
BTG1 MX1 FCGR2A SQOR H2AC18 SAMTOR RUNX3 IFITM3 CPED1 SUOX APOBEC3G SLC23A1 TRPA1 KMO ZNF618 CPNE8 CD83 IBSP PRRG1 IL15 CCL19 ALCAM RBBP6 UGP2 EIF2AK2
B3GALNT1 LAG3 TTC39B UBQLNL PNPT1 HAPLN3 IL1B CCL7 PABIR3 MYH7 APOBEC3D TMEM217B TRANK1 CCDC170 NUB1 AREG KLHDC7B CMTR1 ZCCHC2

Gene list: PMC6381130-41598 2019 38691 MOESM2 ESM.xlsx-CFT073 Vs Unstimulated Up-upregulated
Study: PMC6381130
